Organism: Homo sapiens
Source: Harmonizome dataset Pathway Commons Protein-Protein Interactions
Set type: interacting protein
Association: protein-protein associations from low-throughput or high-throughput protein-protein interaction data
Measurement: association by data aggregation

Genes (47):
BMPR2, HSP90AA1, PTK2, GRB2, ABL1, PTK2B, UBC, ACAD11, MAP4K2, FER, MAP4K5, TANK, PRKD2, IKBKG, PKM, NEDD4L, EPHA2, AZI2, AXL, TBKBP1, ACVR1, NUAK1, GAS6, STK4, TBK1,
EPHB4, JAK1, TRAF2, BMP2K, HSP90AB1, MST1R, MAP4K3, AURKB, LIMK2, LMO4, RIPK2, ALK, LIMK1, ABL2, VAV1, SLK, TNK2, IRAK1, TYK2, AURKA, MAP3K1, IKBKE

Set: MERTK
MER proto-oncogene, tyrosine kinase. This gene is a member of the MER/AXL/TYRO3 receptor kinase family and encodes a transmembrane protein with two fibronectin type-III domains, two Ig-like C2-type (immunoglobulin-like) domains, and one tyrosine kinase domain. Mutations in this gene have been associated with disruption of the retinal pigment epithelium (RPE) phagocytosis pathway and onset of autosomal recessive retinitis pigmentosa (RP). [provided by RefSeq, Jul 2008] (NCBI Entrez Gene Database, 10461)
Link: http://www.ncbi.nlm.nih.gov/gene/10461
